GO term: positive regulation of cyclin-dependent protein kinase activity
Species: Homo sapiens
Database: Gene Ontology annotations
Description: Any process that activates or increases the frequency, rate or extent of cyclin-dependent protein kinase activity.
Identifier: GO:1904031
Synonyms: up regulation of cyclin-dependent protein kinase activity; up-regulation of cyclin-dependent protein kinase activity; upregulation of cyclin-dependent protein kinase activity
Parent terms: is a positive regulation of protein kinase activity
Child terms with annotated genes: positive regulation of cyclin-dependent protein serine/threonine kinase activity (2)
Aspect: biological process
Evidence codes: IMP mutant phenotype

Genes annotated directly (1):
- STOX1 (storkhead box 1): involved in, IMP (has input CDK1) PMID:22253775; IMP (has input CDK1) PMID:22995177

Further genes annotated to more specific terms (2):
- PSMD10 (proteasome 26S subunit, non-ATPase 10)
- CCNY (cyclin Y)
